mitogen-activated protein kinase binding (GO:0051019)
Caenorhabditis elegans, WormEnrichr library Coexpression Predicted GO Molecular Function 2018

Set type: genes predicted for the term from their co-expression with genes already linked to it

Genes (134):
egl-19, par-1, unc-103, tom-1, soc-2, klc-2, lit-1, tps-1, kin-29, zip-9, mrp-2, egl-44, sqst-1, ZC190.4, clip-1, abts-3, ckr-2, ipla-2, gpcp-1, kcc-2, inx-6, unc-73, nhr-3, klp-4, tmc-1,
kin-36, unc-36, lat-2, C18B12.4, ppm-2, dlk-1, sem-4, nkb-1, inx-1, mdl-1, mdt-15, vhp-1, cpna-1, zfp-1, fbxl-1, egl-30, F43B10.1, F21D12.3, pef-1, azin-1, pde-6, kin-2, mnk-1, sma-5, hda-4,
unc-53, H10E21.5, nhx-4, aex-3, sup-12, hif-1, dnbp-1, C24A8.6, mak-1, siah-1, rcan-1, nipi-3, bar-1, gid-2, prk-1, inx-10, sma-9, unc-96, tag-343, camt-1, tax-6, unc-2, aat-5, ptl-1, sek-1,
plc-1, unc-16, pmk-3, unc-94, F54D1.6, catp-1, cest-26, rfip-1, gbb-1, let-756, kgb-1, tub-2, nhl-1, unc-82, ztf-17, unc-10, lpin-1, sea-2, rei-2, pitp-1, zyx-1, prk-2, nhr-6, unc-14, kin-20,
mlk-1, mef-2, kpc-1, zfh-2, unc-43, tat-2, dep-1, slo-1, R11F4.1, lin-14, saeg-1, eps-8, mrp-1, twk-8, ccch-1, cpna-5, tpa-1, unc-49, unc-51, exc-7, egl-15, xbp-1, unc-13, ptp-3, atgp-1,
unc-9, pde-4, ace-2, Y92H12A.2, pkc-1, msi-1, lgc-39, clp-4, jun-1
